KLF12 (KLF transcription factor 12)
Homo sapiens, TransmiR v3, ChIP-seq

Level 1: binding at a predicted promoter (25):
- hsa-mir-12128
- hsa-mir-12136
- hsa-mir-1234
- hsa-mir-1302-10
- hsa-mir-1302-3
- hsa-mir-153-1
- hsa-mir-197
- hsa-mir-2467
- hsa-mir-340
- hsa-mir-3661
- hsa-mir-3928
- hsa-mir-4440
- hsa-mir-4441
- hsa-mir-4503
- hsa-mir-4522
- hsa-mir-4784
- hsa-mir-4793
- hsa-mir-486-1
- hsa-mir-564
- hsa-mir-5692c-2
- hsa-mir-586
- hsa-mir-6787
- hsa-mir-6859-2
- hsa-mir-7-3
- hsa-mir-7161

Level 2: binding at a promoter supported by high-throughput data (34):
hsa-mir-101-2, hsa-mir-1236, hsa-mir-1253, hsa-mir-1278, hsa-mir-1303, hsa-mir-1825, hsa-mir-1914, hsa-mir-1915, hsa-mir-3146, hsa-mir-3150a, hsa-mir-3177, hsa-mir-3662, hsa-mir-3680-1, hsa-mir-4467, hsa-mir-4485, hsa-mir-4723, hsa-mir-4730, hsa-mir-4779, hsa-mir-5000, hsa-mir-5090, hsa-mir-5697, hsa-mir-6084, hsa-mir-647, hsa-mir-6513, hsa-mir-6776,
hsa-mir-6844, hsa-mir-6849, hsa-mir-6852, hsa-mir-6853, hsa-mir-6859-3, hsa-mir-6877, hsa-mir-7109, hsa-mir-937, hsa-mir-939
